Organism: Homo sapiens
Source: TISSUES (Jensen lab), knowledge channel; confidence from 1 to 5
Aspect: BrendaTissueOBO

Genes annotated directly: confidence 4, UniProtKB-RC (5):
ARG1 ARG2 DAZAP2 RHCE SRP19

Term: erythroblast
Any of the nucleated cells normally found only in bone marrow that develop into erythrocytes.
Identifier: BTO:0001571
Parent terms: is a marrow cell
